SIN3A (SIN3 transcription regulator family member A) (part 2 of 8)
Homo sapiens, GTRD 20.06

Method: at least one ChIP-seq meta-cluster of the factor in the promoter, -1000 to +100 bp from the transcription start site

Bound genes, continued:
SELENOH, SLC25A6, UPF1, ENSG00000275294, AC254629.1, GLUD1P3, ENSG00000266575, L3MBTL4, GJD2-DT, ENSG00000279589, ARL6, SDSL, HILPDA, LRRK2, ENSG00000236008, ENSG00000166848, ZNF672, ENSG00000233483, FGGY, JRK, ENSG00000238266, STK26, NFATC3, SLC29A1, MISP3,
RPL36, YES1, ARID3C, UGDH, ENSG00000223353, SON, PDIA5, AP001178.1, CDCA3, ISLR2, RN7SL124P, CALR3, CD68, PTH1R, TOB2, MAP9, ANKHD1, MIRLET7D, MAGEA12, RP9, ENSG00000258957, LLGL1, RAB6C-AS1, PIP5K1B, LINC00652,
LINC01003, RPL39, RPL31P49, UPP2, DDX19A, ZNF843, SPART-AS1, THOP1, FRA10AC1, ITPKA, CLASP2, ZNF813, ZCCHC7, ABCA2, IGF2BP2, KBTBD11-AS1, PLEKHO1, ENSG00000254854, AL445123.1, LURAP1L-AS1, OTUD3, CYP2T1P, MTRF1L, BHMT, ENSG00000223745,
SNRPD2, GTF3C2, ACKR1, ENSG00000254966, RNF130, AC092155.1, LINC01572, ATXN7, BFSP2-AS1, ENSG00000273537, USP37, YIF1A, AL135937.1, ENSG00000231461, ENSG00000241112, FBL, RGS14, ENSG00000230310, LINC00395, ARHGAP44, APOL2, ENSG00000255358, CEACAM1, RPL26P8, HPS5,
IQGAP2, STT3A-AS1, EGR2, MATN1, GTSE1, AL049594.1, YBX1P4, ENSG00000245910, ABCA5, CD8A, TTC39C-AS1, FHL1, TUBGCP2, PTOV1, RBMS3-AS2, TAF8, SH3TC2-DT, ADAMTSL5, DDHD2, ITGB1BP1, SESN1, MSTO1, OSTN-AS1, RNU6-742P, RPAP1,
TAF1A, ZNF655, H2AC4, H1-5, ENSG00000257303, HAGH, CD164L2, ENSG00000264697, MIR194-2HG, SPSB3, ENSG00000228502, SFT2D1, LINC00863, SHISA2, SPSB1, CNGA3, ENSG00000260282, LAMC2, NECAB3, VANGL1, ENSG00000262777, ENSG00000267110, AVL9, MIR7-3, SLC38A5,
C3orf52, ENSG00000267146, AMOTL1, RPS29, DNAJA1, ZFP36L2, SLC39A6, ENSG00000275693, ASPNAT, ENSG00000229988, DUSP19, MVD, CLDN7, ZBTB11-AS1, RPS6KA4, ENSG00000166272, PRDM2, ZNF34, LINC02613, LRIG1, ENSG00000231480, RUMY1, ENSG00000224916, COBL, PPP1R15B,
SIRT6, HBEGF, AGTPBP1, OTULIN, H2AC21, ENSG00000224418, SERPINA1, FLRT2, LINC00485, SMPD2, AL512288.1, OLFM3, PRRT1, Z97205.1, LIPG, ENSG00000279329, SUB1, ENSG00000269154, NIPAL1, GPS1, GANC, PGAM1P5, GOLGA7B, SMPD4BP, AC008522.1,
FAM234B, APPL1, RARRES1, BRCC3, INHBE, ABCE1, NAA35, TNFRSF19, ENSG00000253330, EXPH5, AL118558.3, AC008676.1, ENSG00000235354, TMED7, B4GAT1-DT, S100P, ENSG00000279306, AL355482.1, LINC02068, ZNF577, ENSG00000278144, TUBB4B, HSPA12B, FAM117B, TBC1D26,
OTUD4, AGAP1, RPS4XP16, AC103702.1, MYO1A, ENSG00000267036, CNTNAP3B, ENSG00000262728, KNDC1, BRD3OS, ITK, RMND1, PDE4B, AMBRA1, ABHD4, RPL29, DNAJB14, TOMM34, ENSG00000258566, MRPS23, ENSG00000279205, ACD, ENSG00000267552, CLDN24, EFCAB6-DT,
RN7SL30P, NIPAL3, PIK3R4, RNF212B, RHBDF2, RPUSD1, GLB1, AL645939.4, RASSF4, HSBP1L1, HES1, KAZALD1, NUDT16L2P, NPHP3, BRD3, ZNRF2, AP003396.3, ENSG00000249967, ENSG00000260411, SMG8, ZNF354B, DUSP16, PARM1, MDH2, LDLRAD3,
H3C10, BICDL2, AC021491.1, OTULINL, ACTN1, PPP1R18, SELENOW, GPR143, RNU6-197P, ARHGAP21, AC010271.2, AC005005.3, LINC02482, TLK1, GALC, ENSG00000197536, ENSG00000271784, PRKRA, SNORD51, SERPINB8, ENSG00000266283, ENSG00000250848, ENSG00000224680, FYCO1, SACK1A,
CD80, AC026202.3, KLK13, AC093297.2, MIR4325, ENSG00000226912, ASPM, PLEKHF1, APEX2, AC118344.1, ACSL3, SLC6A14, PITRM1, COX14, CD27-AS1, KBTBD6-DT, SAC3D1, ENSG00000186448, SANBR, EPB41L1, SLC26A7, NGLY1, MYL11, ENSG00000255439, ENSG00000223797,
AC016027.1, FBXL16, ELL2, RLF, ENSG00000270228, AC010320.3, FBXL3, ALPK2, LINC02902, PTRH2, ATP6V1D, DEDD2, GALK1, MAGED1, C7orf78, AC125603.1, LINC02026, SMAD1-AS2, EIF3D, ENSG00000249743, CPAP, DNAJC7, UBB, ENSG00000213368, ENSG00000188459,
STEAP4, IGBP1, KMT5B, MKNK2, ZFAND5, FOXN4, MLLT6, ANTXRL, ZNF438, TCAM1P, CES3, FBXL2, MATK, SLC25A20, ENSG00000244561, COX10, TSEN54, LINC01273, HMGA2, SLC38A3, RIGI, ENSG00000267322, OBI1, ZNF189, MAPRE2,
CDIN1, ENSG00000213904, DECR1, CDH8, AC012508.2, CROCCP3, HOXA10-AS, P3H1, SLCO4A1, RAB35, DGKD, ENSG00000236318, NDUFB10, PRKAB1-AS1, ENSG00000233937, ENSG00000232320, ARMH4, TTC14-DT, TM2D1, CREB1, SHMT1, RNF150, ARRDC4, RN7SL68P, ENSG00000145391,
DDX59-AS1, PIGC, NDUFV2, PLA2G12A, POLH, TOX4, IPO7, THUMPD2, DGKQ, WWP1, SARS2, BAHCC1, SLC2A1, THEM4, ZNF724, RNU1-31P, SH2B2, FAM168A, MIR548AW, ENSG00000214189, PDXDC1, AC105265.4, AMFR, TMEM47, SGIP1,
TBC1D15, TEX26-AS1, TRMT2A, C10orf67, NUDT7, ZNF682, GSDMD, NR1I2, RUVBL1-AS1, PTPDC1, LINC02889, LINC01392, TMEM150A, LCLAT1, CUTC, SERHL2, FAHD2B, DERL3, CEP15, ZNF418, AUH, HHIP-AS1, MYOCD, RNA5SP66, TAF4B,
ENSG00000251234, RPL31P37, MIR216A, EPC1, RPS23P5, MANBAL, ENSG00000257254, CEACAM19, LOC646012, SRF, BCLAF1, MUC12, MCF2, TGFBRAP1, PPM1K-DT, HDAC8, DENND1B, OLFM2, RAMP1, BARD1, RALGPS1, MIR3181, ENSG00000242953, TEX22, LINC01914,
HLA-B, ENSG00000278050, GSN, C15orf62, NSMCE3, DMC1, SCAND3-AS1, CLN5, WBP2NL, HIGD2B, RCBTB1, ENSG00000151327, NSMF, ATXN10, CHMP7, SUPT16H, FPGT, HSPA1B, DLG2, TNRC6B, STC2, ENSG00000240875, ENSG00000274760, NOL9, BCAT1,
AL022318.1, MFAP2, RSL24D1, USPL1, MAP2K7, ANKRD62, NLK, RNU7-183P, TMEM50B, PLXNA2, RPSAP4, CHCHD3, RPL5P8, TXK, ENSG00000244239, CXCR5, SPATA33, FLJ16779, CASQ2, RHOA, ELOVL2, SUMO1, FAM50B, BBOF1, TINAGL1,
HTR7, LINC02639, AC080075.1, OR6C69P, C19orf47, FAM78A, ECI2, LRRC8D, SPRYD7, AC083880.1, NUB1, PDE3B, RNF4, GRIN2A, AL121944.1, NPIPB14P, STIMATE-MUSTN1, PPP1R14B, DAPP1, WAS, ZNF286A, LOC124900399, RCCD1, ALDH3B2, ZC3H15,
TTYH2, CCAR1, ENSG00000262678, IHO1, TMEM254, ARB2A, AC083843.2, AC138932.2, HMOX1, RPS16P7, LINC01093, GALNT10, SLC31A1, NCOA1, SLC4A5, ZNF322, ALG12, SCNN1G, SFPQ, AL360268.2, SERAC1, UBE2G1, NES, DCDC2, GPAA1,
ENSG00000213443, LOC100130331, KRT8P12, APTX, TIMM17B, C9orf78, RNU6-270P, TNNT2, SLC20A2, CGB7, TRIM36, MMAB, LMBR1L, CCT3, CDKN2C, TOP2B, BOLA3, NCAM1, AC125494.1, SH3PXD2A, PSMA6, SYT5, GRB14, GDAP2, LINC00479,
MMACHC, SLITRK3, VTRNA1-2, IQCB1, GLI1, NIF3L1, CHAC2, CYP20A1, ENSG00000259064, ART5, ADIPOQ, MIATNB, SLC61A1, RNU6-890P, YIPF7, CCDC85A, EVPL, MIR6892, AC005154.3, LIG3, FZR1, SERPINB6, MYG1, GOSR1, ZNF567,
ENSG00000240050, GAPDHP22, LOC100132686, GIPC1, AGTR1, PRAME, TEAD1, EFNA5, LINC01285, RNF207, ALDH5A1, ENSG00000226148, SLC47A1, SHLD3, FOXM1, NAGPA-AS1, CARS1, LRTM2, ENSG00000260519, PREP, ENSG00000251142, SOX2-OT, OTUD6B-AS1, IL5, AL627230.4,
TMTC2, NIP7, C19orf12, ID1, ZMYM2, SHBG, TRIM59, ENSG00000246877, ADAMTS7, TTC39C, CAPRIN1, ENSG00000203761, HLX, ENSG00000255045, ASIC3, ANKRD24, AC092807.2, SF3A3, SET, ENSG00000229931, RTN4RL2, APEH, SLC12A5-AS1, SPATA18, ZNF267,
CDC37L1, SPTAN1, ENSG00000241985, TOM1L2, XPNPEP1, BUD23, LINC01637, KLHL22, RGS18, FAM187B2P, ASH1L, AP001180.2, BX072579.2, RAB11FIP2, ENSG00000242849, EFHC1, RNU6-1237P, UBR3, ZNF572, TRMT44, RWDD3-DT, NAA50P2, RINL, HOATZ, SLC16A11,
STAG2, SAMSN1, UBALD1, COMMD7, AC068643.1, SOX12, ENSG00000215296, GTF2H2C, WDR20, GTF2A1-AS1, ENSG00000231441, RPS27L, METTL23, HTT, ENSG00000254271, ENSG00000259235, SIM1, TMX2-CTNND1, CHMP4B, STRN3, WRAP73, KRT10-AS1, STEAP2-AS1, CRK, ENSG00000219993,
CHIT1, SLC45A4, FER1L5, PQBP1, TRA2A, LPIN1, OPTC, KRTDAP, SLC6A6, LIMA1, SIGLEC15, CDCA7, SEH1L, DOCK11, MIEF2, IGF1, AP003306.2, NADK, ZNF320, ESS2, DDX17, SLC44A3, RNASE1, FKBP9, LDB2,
BOD1L1, ENSG00000214843, EIF3B, CDC14B, GATD1-DT, ENSG00000254119, GCC2, ZNF138, ENSG00000230658, RPL23AP82, RN7SKP259, AP007216.2, KIAA1755, ENSG00000205056, TAB2, USP41P, ENSG00000271741, LUCAT1, ARHGAP10, TATDN1, SNORA17B, MIR4458HG, AC011465.1, AGR2, FTCD,
EHHADH, SP6, MIR4432, AL354956.1, CHID1, BLZF1, ENSG00000222589, AP001363.2, MEMO1, SYNJ2BP, GTF2IRD2, CAPN10, PMAIP1, ENSG00000251105, PCDHGC4, XAF1, LOC105377672, NEMP1, MKLN1, PAFAH1B2, ENSG00000225511, ST6GALNAC3, ZBTB14, ENSG00000227709, TMX4,
RPL22L1, ANKRD10, PRKAG2, UQCR11, ESRP2, ENSG00000255949, ENSG00000258130, MIR5684, NMRK1, ENSG00000269019, FAM135B, ENSG00000224543, IRF2BP2, ENSG00000273341, RPS6KA2, USP38, ENSG00000264176, AC012615.1, ENSG00000273961, ENSG00000256637, IQCK, ITGB1BP2, SQLE, LACTB, PTPRG-AS1,
ABHD14B, DYNC1LI2, DIAPH1-AS1, XKR4-AS1, PI3, ARMCX1, ARPC1B, SERPINI1, KPNA6, ENSG00000258539, ENSG00000255513, AC096536.2, ENSG00000230739, POLG2, PDGFD, DLGAP3, CAND2, ZMYM4, MTPAP, ZNF518A, CEMIP, ENSG00000283000, COL6A4P1, TBC1D2, ENSG00000237645,
CHP1, ENSG00000261242, FAM8A1, LAPTM4B, ENSG00000137843, LINC02011, SUPT5H, S1PR5, SH3BP1, VSIR, ENSG00000254569, MYRIP, ENSG00000272297, USP13, KAZN, TNFRSF10D, COPS5, AC118754.2, FAM3B, NXN, KIAA0753, EZH1, ELAPOR1, GUCD1, ENSG00000279791,
FOCAD-AS1, GRAMD1C, PRKG1-AS1, RBM7, ADGB-DT, RRAGB, TUBB8, PDE7B, RNF123, ANO4, SMC2, ELK3, RC3H1, EIF4G2, GBX2, CEP78, PNRC2, SERPINB1, RNA5SP230, HOXC6, TSNAX-DT, AGT, GPSM2, SNX3, ENSG00000278852,
LMO4, PSAT1, ENSG00000272721, LRRC42, SLC16A10, TEAD2, GRHL2-DT, NUDT12, NEK6, CD47, CCNB1IP1, ENSG00000223774, MAST2, ZNF180, ENSG00000220804, RN7SL810P, ANP32E, CABP1, ENSG00000260590, KLF11, LYRM9, MPC2, P2RY2, REV3L, MIR1224,
PEX13, ENSG00000241103, HIST1H3B, ENSG00000255139, POU3F2, UBN1, TSPAN19, CIB4, ENSG00000261151, SAR1B, ENSG00000277112, AC100861.2, SMOX, RABEPK, MRPL27, AKT1, FSD1L, CCBE1, ENSG00000225760, HMX2, RFX1, DHTKD1, ENSG00000266929, SYP, ZNF593,
PAQR4, QNG1, DCPS, SH3GL1, ENSG00000267744, SLC38A2, ENSG00000277427, SPECC1, PSCA, TMEM72-AS1, ZNF775, HERC2P2, HMGCS1, RBP4, CXXC5, JUN, TXNRD3, EMSY, GATA3-AS1, AMZ2, AL360157.1, AC006042.1, GATA5, B4GALT2, COL7A1,
ENSG00000267261, ENSG00000254732, AC010319.3, ARHGAP42, TMEM18-DT, NMT1, CD151, C19orf81, TYW1, AC091153.4, BMP4, TPH2, MBTPS2, SEMA3A, BNIP3P47, UBA1, HNF1B, ENSG00000272525, TRMT5, BRMS1L, FAM53B-AS1, ERLIN1, PF4, UNC5C, AL035427.1,
FAM76B, MAP3K9, VAMP8, ROBO2, KLHL7, MDH1B, ARMC1, ENSG00000232912, NUP133, CIP2A, SWSAP1, GSTM3P1, DPY19L4, FMO5, AC098484.2, TRAM2, RN7SL45P, UROD, CDR2, CTBP1-DT, SDR42E2, AC073052.2, FRMD4B, ODF2, AC017002.1,
AIMP1, VPS41, FH, PHLDA2, PKIB, BLTP2, ENSG00000273184, RN7SL504P, ENSG00000276784, SSB, MAP3K2-DT, TRIM33, GPNMB, NSD3, ADI1, KANK2, AC005005.4, ENSG00000260899, CNST, ENSG00000225513, RNU6-1339P, RBBP8, C21orf91, SNRPF-DT, TOR1AIP2,
AC103843.1, PACC1, MGAT1, ENSG00000270084, KAT7, SCRN2, ENSG00000261575, IL4I1, CHD5, SF1, ENSG00000233529, PCOLCE, CTSK, RNF167, GNAS-AS1, POGK, ENSG00000254275, MEX3D, MAK16, PNPLA7, FBXO15, ENSG00000230955, ZFR2, AC106037.3, SLC35D3,
NUDT13, LINC00454, ZNF446, RFX4, AP4B1, AL663074.1, BCKDK, AC020910.2, SAMMSON, DOLK, GNPNAT1, SSR4P1, ADAMTS3, DDX4, AC120114.2, THBS2, AC073283.2, EPB41L5, XKR5, OR1N2, AC016738.1, CLDN16, STX3, ACSL6, ARHGAP11A,
LOC105375303, SNHG5, AP000936.1, FMO1, STK38L, MSH5, YKT6, FLJ13224, ALDH2, MYO15B, ENSG00000213561, SOCS4, EPDR1, RPL19P3, POLR1G, ZC3H14, GBA2, BFAR, OLA1, GOT2, CCDC60, CDK6-AS1, RPS16P1, WDFY3-AS1, AL157400.5,
NATD1, DENND11, AC096649.1, ENSG00000279605, CRTAC1, ENSG00000276087, SIRT1, LINC00656, SEC63, ANKRD37, HEXA-AS1, RBMS3-AS3, NDUFS4, ENSG00000272734, ENSG00000259023, CLEC4GP1, PRPF6, IQGAP1, LINC02213, MAP3K20, ZNF287, SLC39A14, SNRK, KIFC3, MCM9,
hsa-mir-1253, SLC5A1, DOCK8, ENSG00000273259, ENSG00000234931, PTK2, AC073314.1, H2BC6, SARM1, BRAT1, MAGI2, ENSG00000272916, TMEM222, RNU6-808P, ENSG00000233766, STX2, ENSG00000249904, ANKRD13D, AC025287.2, ARL15, LOC124900376, VTRNA1-3, BMS1P4, ENSG00000235159, SMG1P3,
ZNF112, OSBPL8, H3C13, TMEM201, WHSC1L2P, NAV2, LOC388282, GAR1-DT, ENSG00000262691, CLIC3, AC097641.2, ENSG00000279315, PWP2, LRP1, SLC35A4, CELF6, ENSG00000235224, ENSG00000259356, NUP160, MAPK14, VCAM1, TTLL9, ERCC2, SEC23B, PTPN5,
ENSG00000259557, NUP50, ATP6V0C, ENSG00000217653, H2BC15, BAK1, H1-4, DYRK1B, AP002770.1, VSTM2A, ANKMY1, GPR176, ENSG00000233672, ABRAXAS1, KDM7A, AL445933.2, ENSG00000253552, RNU4-67P, LOC124900268, LINC01569, CD99L2, MYPOP, UPP1, EGR3, LHFPL4,
TLR12P, TMPO, ENSG00000255921, ENSG00000227946, LOC105372480, PHOSPHO1, KLF7, EFR3B, CRLF3, FAXC, ENSG00000267765, CADPS, AC008875.1, MIR4449, CRYBG2, SLC9A1, CCDC15, PCSK1, RNU6-181P, PENK-AS1, ZBTB24, ENSG00000240231, IL17D, PGF, SMG1P1,
CFAP141, AC003682.1, MIR4505, PRMT5-DT, AC007952.4, ENSG00000231300, LINC02882, SLC68A1, ETV5, WDR70, CYFIP2, SEMA6B, PRPF31, TIMP3, AC009097.4, BPNT1, HSDL2, PFDN2, RNA5SP185, BORA, SOCS6, AC133550.3, SLC37A1, PPP4R3B, ENSG00000215440,
CD37, SPATA13, HINT3, ZNF280B, ENSG00000223946, NEU1, MAP3K7CL, LINC02693, FZD5, BRMS1, ENSG00000250825, TRBJ2-3, SLC22A17, CDH13-AS2, AC018766.1, AGPAT4, ATP6V1F, ENSG00000233058, PPFIA2, LRP4-AS1, ENSG00000241526, GTSF1, CNRIP1, MIR1205, PAQR8,
GREB1, ENSG00000280187, METTL5, MMP7, ENSG00000260455, KCNH2, PYGO1, MSH3, MTCP1, SEPTIN4-AS1, IER3, RHOBTB3, AL645608.8, AKAP8, CBLL1-AS1, CHM, RSPH3, NOSIP, BBS5, KAT6A, IFNAR2, OTX2, TGFBR2, H4C11, ENSG00000258210,
GPATCH8, EAPP, LYPLA2, SNAPC3, LINC01993, HOGA1, ZNF221, ENSG00000279377, DAB2IP, SCUBE2, OR5F1, PFKFB4, NOC2L, NR6A1, HNRNPDL, COPG1, RGMB-AS1, MILIP, PTP4A1, RNU6-788P, LGMN, ENSG00000249345, FAM24A, NCOA6, AL161772.1,
PCGF3-AS1, LEF1-AS1, EIF2AK3-DT, MIR378D2HG, OAT, ENSG00000231188, GPAT3, NOL8, IL6R, NAV1, RNU4-41P, AC087894.2, ENSG00000281938, LHX1, CDKN2B-AS1, EXO1, PPP1R12A, UBOX5, FOXA2, MOCS3, ITGAE, LDHA, ATP5F1A, PPP3CA, ALDH1L1,
HCCAT5, ENSG00000253968, ENSG00000280129, GPR137B, KBTBD3, CRYM, SLC12A4, TMPRSS11F, TJP2, UXS1, FRAT1, TMEM8B, LYPD3, LOC105376892, KDM4C, LRRC4B, POLR1H, AC132872.1, ENSG00000224897, ITGA11, CENPI, CCDC169-SOHLH2, SNX8, FER, ALDH1L2,
ENSG00000278969, AL450344.1, CSTF1, ALDH16A1, XRCC2, DCTN6, MIR4748, RRM1, TENT4A, AL358472.4, MYH11, ZEB1, DDX18P3, ABHD5, TSR3, SNORD14C, NEK5, ARFGAP1, MIR212, MYO6, LARP1B, ENSG00000231881, DLGAP1, AL358933.1, ENSG00000230021,
TIMM22, LINC02826, ZNF763, SCN4A, AC093484.2, AL023693.1, C16orf46, NDUFA7, TNIP3, RPL38, GBGT1, GRK1, LMTK1, ENSG00000277468, ENSG00000255730, MCU, ENSG00000229101, MACROH2A1, SNORA11G, ENSG00000248884, FKBP14, PDIA4, ENSG00000236677, NFYC, SNORD100,
GSTK1, PBXIP1, ARMCX3, EFCAB11, MIR302CHG, PRUNE1, ENSG00000233333, SYNGR1, BSN-DT, PCDHA8, AC145124.1, ZFAND2B, COX5A, SLC10A7, SPHK1, ENSG00000277694, DAPK1, RNU6-1243P, FHIP1B, NUP153, CDC25B, ZNF324, SOCS2-AS1, FBXW11, AC016229.1,
ENSG00000169084, ENSG00000246575, ACAA2, TMSB15B, ATP13A4, AC005519.1, RGL1, RABL2B, MCC, IGF2BP2-AS1, KNL1, EPC1-AS1, NFS1, AL356489.1, AC113607.1, AHI1-DT, COL11A1, TVP23C-CDRT4, DLST, SMNDC1, RGR, RBM27-POU4F3, AP3M2, CYP2B6, NOL3,
STARD9, NRBP1, ADCY1, TNKS2, ZNF3, MAT1A, DGKG, IFNAR1, ENSG00000260657, MICALL1, F10, YARS1, SLC4A7, VCPKMT, ACOT13, SHROOM4, CCN6, AC108134.2, ITGA8, ENSG00000232009, PPP1CC, CRHR1, NELFE, MAGEH1, ACAA1,
LOC100129554, MARK3, SLC49A4, PIGN, HS1BP3, F12, UBE2R2, ENSG00000260714, RIOK1, PYROXD1, ENSG00000276105, ISY1-RAB43, ALDH7A1, MAP2K5, CLEC9A, LOC100128079, SCARNA16, NBAS, LOC122526780, ENSG00000266989, SH3PXD2B, COX6B1, PLIN3, ENSG00000253618, ZNF24,
MTMR14, LOC730668, SETDB2, KAT14, SDK1-AS1, SERINC1, SRC, ENSG00000268957, HSPA5, TDG, ATAT1, TANGO6, TOMM5, RNF181, LY6K, ENSG00000254712, GPHN, ZNF790-AS1, Z99916.1, ENSG00000258384, YARS2, LOC101929566, DDX49, ENSG00000279880, IPO4,
CCDC82, THOC2, GGN, ENSG00000267618, NUDT1, RASD1, CXCR2, TAF3, RNU6-1300P, PTS, PRPF3, RNF182, ADPRHL1, AL592166.1, COPB1, DPH6-DT, SLC25A40, KRCC1, IL5RA, ENSG00000277072, TNFRSF10A-DT, FNDC10, RLIM, RHOT1, ENSG00000236790,
SF3B1, AQP4-AS1, HYAL1, L3MBTL1, YAE1-DT, RPL24, CREBZF, NUDT21, UTY, PER3, THUMPD3-AS1, HIPK1, APH1A, SETBP1-DT, PRR18, SNORD66, ZNF713, DDX52, GPR35, TEX38, HES3, KIAA1671, MEF2D, UBA2, TBCA,
CSGALNACT2-DT, OR52B5P, NUDT2, RADX, EPHA7, C16orf95-DT, DHRS7B, C1QL2, HLMR1, SP140, MACROD2, RNU6-576P, ENSG00000235151, EVI5L, LOC124904522, LARP1, ATXN2L, DDX42, ZNF143-AS1, CCDC3, FBXO38, AC138331.1, ENSG00000181222, CCT6B, AC093864.1,
AC069185.1, AC124312.3, ZRSR2, SNORD24, RUFY2, INPP5F, EN2, ALG5, GDPGP1, SOAT1, NR3C1, TM4SF4, AMACR, COL12A1, NFRKB, LINC02877, LERFS, MMP11, ENSG00000271918, NUMBL, RNVU1-4, ENSG00000236617, AC022098.2, SLC2A4, AC012593.1,
ZNF585B, SCRN3, KIF18A, MPRIP, REPS1, ENSG00000280016, MMD, ENSG00000275468, GPR158, CLK3, THUMPD1, GPN2, RPS6KC1, LOC124905134, STK25, PRR3, GLDC, TBC1D31, PKM, HMGB1, RUVBL2, FOXC1, RELL2, DGCR8, ENSG00000237352,
H2BC14, RCAN3, LOX, BTC, SERINC5, USP1, ADGRE3, ENSG00000225185, AGPAT1, AC087164.1, ENSG00000234569, PCDHGC3, WDR5, RNU1-7P, SNORD52, NT5DC3, RN7SL233P, HPDL, TAF9B, XPO6, SOX21-AS1, SNRPGP12, AP001453.1, RHNO1, HAND2,
ENSG00000166984, PBLD, ENSG00000262670, ENSG00000254233, ENSG00000264845, ENSG00000277830, ENSG00000217801, DCDC1, KCTD12, ENSG00000230022, RRAGC, VPS13A, SRRM1, CHCHD2P1, SSH3, CNNM4, MAP2K5-DT, PODNL1, IL10RA, INKA2-AS1, LOC105370532, DDX3Y, JMJD8, EMP1, ENSG00000249820,
MIR4637, CCDC106, ACSF2, ZNF134, MIR638, HIST2H2AA3, RPS3, RNF25, ZBED1, CDC20, MEN1, RAET1L, RN7SL1, AL450992.1, CFAP97, FKBP8, MALAT1, OVOL1-AS1, AL162384.1, NUAK2, ITPA, ENSG00000176761, PPP2R5C, OTOP2, ENSG00000279054,
GATA6, CCDC126, STAT5A, KNTC1, ENSG00000236456, MBD2, PXN, PCDH18, ENSG00000231711, ELFN2, MACIR, CATSPERD, GPATCH1, AL356310.1, ENSG00000275645, AARS2, FHIP2A, VPS25, AC020659.2, JAGN1, MAP2K6, CSRP1, AL157832.1, DPM1, HK3,
LOC105371240, OR10X1, FANCE, AIFM1, AC026691.1, ENSG00000268186, ENSG00000223799, LMO7, RNASEK-C17orf49, MAGI3, LINC00885, ABLIM1, ENSG00000255182, SLC1A3, ATXN1, PPP2R5A, BFSP1, BLVRA, LINC01843, ENSG00000235332, SLC16A6, CELA2B, RER1, FJX1, MSC-AS1,
EIF4E, AL390866.1, AL451007.2, TMEM145, FANCD2, ENSG00000254929, LINC02067, HPS6, ENSG00000265982, NPC2, ENSG00000242094, EXTL1, ZSCAN2, ZCCHC4, SFSWAP, AC113347.4, STEAP1, NUP58, ZDHHC12, ZNF432, BST1, PITPNB, AC087752.4, RAD51, ZNF71,
FN3K, TRAF1, SFXN4, AC091564.5, PPP1R14A, SEPSECS, ZNF830, ZMYM3, RIOK3, ATP7A, AC138932.5, STXBP1, ENSG00000255145, RNU6-2, CAGE1, ENSG00000233246, LOC107985101, SC5D, ENSG00000268643, ENSG00000253455, CHMP6, ISG15, INTS4, ZNF431, LINC01168,
PRLR, NIPSNAP1, SAP18, ACAP3, CACNB4, AC004053.1, WDR24, LBHD1, ISM1, NCAPH, BCL2L1, RN7SL688P, ZNF765, IARS1, ITSN2, ENSG00000260572, TRIM35, CFAP221, RNF157, MIR449C, CFAP119, AC069503.1, DOCK4, CCDC102B, AL121759.2,
TRAPPC13, RAD54L2, RFESD, RPL9, TSC22D1, MTSS1, CCNA2, TMPO-AS1, SNORA16A, MOV10L1, KPNA3, PROSER3, CFL1P1, CEP112, ENSG00000266013, SLC25A34, SPN, PCDHA2, ENSG00000255040, ENSG00000253912, SBDSP1, SRGN, ATXN2, DUSP3, PFN2,
FAM47E-STBD1, LOC100507053, ILF2, ENSG00000152926, MYBL2, MARCKS, PMF1-BGLAP, HBM, POU2AF1, AC108676.1, BMAL2, REST, HSH2D, ENSG00000274855, PAF1, KAZALD1-DT, CLP1, SACS, CTDP1, SERTAD1, RHOT2, MARVELD1, ODAD2, LOC100128093, H2BC13,
AL133410.1, LOC124904153, P2RX5, TRIM16, ENSG00000259080, ENSG00000269145, TRPC4AP, TRIM44, SPRY4, USP8, KLHL11, TSFM, SEMA3G, LOC105372321, RNU4ATAC7P, MIR3168, ALYREF, ECE1, R3HCC1, AC000068.2, OFD1, ENSG00000280414, ENSG00000255432, AC002480.1, WNT5A,
SCARNA5, ENSG00000277502, PANX1, PXT1, DPP7, ERF, MAN1B1-DT, AC073046.1, NCBP2-AS1, ENSG00000250618, LINC00853, MAMSTR, ARMC6, ANKRD40, GTF3C6, CCDC160, CD24, LTC4S, F2RL2, AC005381.1, ADNP2, CPT2, CHRNA4, TULP3, CR2,
MAP3K12, ENSG00000141979, UCHL3, FAM149B1, OGA, MIR27A, RNA5S12, KLF10, AC120024.1, AK8, ARFGAP2, DHX58, ENSG00000245958, NSDHL, ZNF22-AS1, MNMIP1, AC090181.2, AC132217.1, CDK2AP1, MRPL58, PNOC, NACC2, AC008764.7, COMMD10, ENSG00000254610,
AC100810.3, AC080162.1, RNASEH1-DT, AL353801.3, NCALD, LOC105371083, SH2D3A, ENSG00000265451, DHX57, SYT11, ENSG00000267640, AC018653.3, ENSG00000230216, C16orf86, INVS, LOC105375341, MTREX, SNORD12, ZNF385D, AC090844.2, MIR6821, ZNF90, NRXN2, CAVIN3, AC121761.2,
SEC24D, OSGIN1, ENSG00000267001, TMEM198B, BTN3A3, CEACAM3, ENSG00000228918, PTPRN, ENSG00000279539, CYP1B1-AS1, ARID5B, C9orf72, QTRT2, SYCE1L, ENSG00000219891, DTWD1, HSP90AB5P, CPSF4, ZNF497, KTI12, C1QTNF5, ATP5PDP3, BBS7, RPL37, GRM5,
TEP1, DYNC2H1, ENSG00000240002, ITGB1, FLJ30679, PARP2, CFTR, AL591222.1, CEND1, ENSG00000267191, AC007496.2, RGL2, ENSG00000267426, ENSG00000262560, DTYMK, LINC00272, LOC102723536, ENSG00000279721, H4C5, SCAND1, NSUN6, VAMP1, AC108673.3, HDAC1, ENSG00000280420,
AL356652.1, HNRNPUL1, LOC100505774, PSMD8, KLC2, ENSG00000272888, CENPV, GATB, ENSG00000268163, WARS2, SNORD60, SMIM3, PAWR, PDXK, RPS10, AC015688.6, RB1-DT, ABHD2, RILPL1, PNMA8C, ENSG00000239911, JCAD, FBXO5, YIPF3, NFYB,
AL603839.1, DLX2, GRIK3, CCDC183, CLDN1, TRAPPC1, NDUFB1, CCT8L2, ADRB1, GK, AC027451.1, ZNF706, PCYOX1L, CCNT2, LOC101927572, NFKBIL1, ZNF841, IMMP1L, TJP1, LOC101927839, EXT2, ZNF304, RNF152, SEMA3B, SLC9A7P1,
SPP2, SCYL3, USF3, ENSG00000254887, SEC23A, PRICKLE3, SYDE1, ENSG00000206145, GTF2IP4, OGDH, TNFRSF10A, NME3, STRIP2, NDUFA3, ENSG00000230604, AP1B1, CLNS1A, FAM86JP, AL162386.2, FRS3, ENSG00000223475, LCDR, ESAM-AS1, FNDC4, SNX33,
GLRB, LINC01132, TBC1D19, RAB14, URB2, SPON2, ENSG00000278993, AL035252.3, MTIF3, RPP25L, PELP1, EIF3F, BANP, RABGAP1L-DT, OBSL1, RARS1, ENSG00000266473, PIP4P1, AL160313.1, SH2D1B, RNA5SP283, NDUFA2, NPIPB2, PLOD2, AL121987.1,
CBX3P2, TRIM13, RAF1, ACOT8, STOM, ANKRD39, H3C9P, TSPAN1, AMPD3, GTPBP1, TERT, CDCA5, FGF14-IT1, FTH1, LOC124901619, ENSG00000264545, ENSG00000259215, SNTG2, LOC105373974, AC005972.1, AC108488.2, RPL12P25, COQ10B, CTHRC1, ADA,
PPP1R17, C5, FBXW5, CCM2L, ENSG00000235888, AC008443.3, GPA33, GTF3C3, UTP20, BAZ2B-AS1, TEPSIN, HPS3, RPL8, MTUS2, ARHGAP31-AS1, LINC01600, RNU6-431P, NDFIP2-AS1, FILIP1L, ENSG00000226036, ZW10, ENSG00000235079, AL023803.3, LINC01852, ENSG00000251396,
ENSG00000231793, PTPRU, TSKU, VN1R54P, AC027796.1, CHD1L, MAP2K2, VEZF1, ERCC6, OGDHL, ENSG00000186184, SH2D5, PPCS, MAP1LC3B, CBX1, RBIS, BNIPL, ZRANB2, NTSR1, SIAE, IQSEC3P3, OSTC, HMGXB4, RBM47, HOXA13,
GLIS2-AS1, ENSG00000233836, SULT6B1, UBE2E3, CRISPLD1, TFAP2C, ZKSCAN2, CCDC92B, MIR4999, ASB7, ITGB7, ARHGAP32, ST6GALNAC2, STRN, AC090826.2, HCRTR2, PATL1, TKTL1, SNORA26, FUBP3, RASSF8, TYMP, ENSG00000273432, ENSG00000241636, MANEAL,
VPS36, ALOX12P2, CDAN1, ENSG00000270605, NDUFAF4, NDUFAF1, AL139246.5, TACR1, PRH1, ZNF818P, ENSG00000279925, MIR548L, ARHGEF1, AC079414.3, RNU6-425P, CCSER2, ZNF263, IL12RB2, NIPBL, FUT5, UTS2B, LATS1, ENSG00000249590, PSMD9, ATG10,
HPRT1, AASDH, AC211433.2, ENSG00000250599, AL390962.1, CBL, PDGFB, EFCAB13, ENSG00000266445, ENSG00000267005, SDC1, PCYT1A, XPA, ENSG00000253111, SMAD4, FAXDC2, PHLPP2, AC015961.1, ENSG00000262099, TRIP10, ENSG00000248626, LAMTOR5, TRAJ58, DPP4, PNRC1-DT,
SLC75A1, ELF4, KLHL2, AL356019.1, DIP2C, PHF21A, FMNL2, ENSG00000258446, KIF18B, LRRTM3, ENSG00000228043, ZNF587B, H3-3A, PIGR, ARPP19, RAP1A, RPLP0, PHACTR4, FUOM, TRIB3, LINC02831, GDF5, NXPH3, SLC29A2, CRHR2,
ENSG00000275348, WIPF2, HCG20, TRUB1, ENSG00000228943, MRPS17, CDK10, PCED1B-AS1, FICD, IKZF5, THOC6, NPAS2, ENSG00000256377, WASH3P, SLC5A3, FAM240C, SLC25A42, ATP5F1E, IFT74-AS1, NME9, SHLD2, MRPL49P1, ENSG00000264148, RELCH, TFAP4,
AC108142.1, ZNF778, LINC01275, SERPINB10, ENSG00000259712, KAT5, ABCC5-AS1, ZNF367, ZFAND2A-DT, RNU7-138P, WDR75, DCLK1, ZFR, NAF1, MRPS31, ENSG00000235681, LRRC45, AC099552.3, ANO9, MIR520G, ENSG00000250381, LINC02709, ENSG00000245330, TGM2, RAB3IL1,
ZNF750, ENSG00000259132, DENND5B-AS1, TRMO, SLC4A1AP, AC008067.1, CCDC87, CSMD1, LINC00466, ENTREP3, NCBP2, AC090589.2, TMSB4X, FEZ2, ENSG00000260269, NRDC, KMT2C, GABBR1, ENSG00000198454, ABL1, MARCHF4, ENSG00000261487, GNPDA2, DDX50, BLOC1S1,
GABARAPL2, GRIP1, FAM120AOS, NFE2L2, RPL26, SYNGR4, LRP5L, RN7SL211P, PLEKHG5, SULT1A2, TAPT1, FAM178B, TPT1, Telomerase-vert, GPRIN2, TMEM30A-DT, XKR6, LOC124900322, YTHDF1, VWA5B1, ENSG00000255292, ENSG00000255121, ENSG00000234071, TNS1, PARN,
TCERG1L, TTC39A, TBX18, ZNF584, TMEM208, MARCHF3, FRK, TMEM129, HEATR5A, ENSG00000280326, LRRK1, ENSG00000256879, IFRD2, POLDIP3, ASPHD1, MYL6, CREB3L2, BAG3, CANX, PWWP2B, NAA40, PARP4, STOX2, BHLHE41, CAPN2,
IDUA, METTL2A, VRK3, ENSG00000182057, MIR141, JAK3, ADGRF3, UBE2W, LINC01586, ADAP2, RO60, ENSG00000150732, PCDHB2, ENSG00000244559, ASAP3, LINC02016, IRGM, NIFK, DEGS2, RRS1-DT, CAV2, PTPN14, AC093010.2, KIF26B, BCL2L2-PABPN1,
EXO5, MAFB, PBK, RNF26, ENSG00000227038, TMEM50A, FAM170B-AS1, ENSG00000234104, PDE4D-AS1, MIGA2, AC104961.1, MAPKAPK2, KHDC1, HEY2-AS1, CYP1A1, MAF, CAMK2N1, FGD5-AS1, CCDC125, MAD2L1BP, TOMM40L, STYXL1, RNU2-23P, TBXAS1, COLQ,
CRY2, HPN, KLHL42, LINC01460, LINC02541, ENSG00000270378, ENSG00000249942, CDC27, FCRL5, BASP1-AS1, BRINP3-DT, ENSG00000267120, AC011500.3, ENSG00000241385, AC008966.2, ELP2, RHBDL2, ZSWIM6, NUDT9, KDM1B, ENSG00000224040, HSD17B10, LOC100130612, INSYN2B, RN7SKP114,
TMEM107, FAM185A, RNU2-2, WDFY1, GSS, PTPRH, MAT2B, ENSG00000231404, EML3, AC078883.2, UBXN7-AS1, PDZD7, AKT3, UBE2L5, SPIDR, ENSG00000251967, ST6GAL2, THAP11, RPGR, RN7SL732P, AP000864.1, NAA50, ZPR1, RPRD1B, SMC4,
RPL6P7, ENSG00000249307, PROS1, ARRDC1, NAV2-AS3, SART1, MBTPS1, YPEL3-DT, PICK1, MIA2-AS1, OSGEPL1-AS1, LINC00589, Z99774.1, PBX2, TK1, PLA2G1B, RUSC2, ZNF785, MSH6, SECISBP2, AC114489.1, KLHDC1, MIR2113HG, MSRB2, MPHOSPH8,
ENSG00000257800, ZNF490, LOC124902828, GABRB3, SYN1, SEL1L2, ENSG00000232788, LOC100129344, REEP5, ENSG00000267475, AC135279.4, ENSG00000254842, TRBJ2-1, TMEM179B, MRPS24, HNRNPA0, FAM20A, ENSG00000254367, RAVER1, ALDH1A3, PPM1G, ENSG00000236200, PGD, ADAR, SLC66A1,
ZNF571, ENSG00000236347, TTL, ENSG00000279781, JAK2, DNAAF4, AP001458.1, LOC124900316, LAGE3, YTHDF3, CREB3L1, ENOX1, TSNAXIP1, TRNAU1AP, EHMT1, POLR3G, RPL15P20, GSTO2, SLK, PNKP, ZNF532, HCG9, RBM41, RBM20, IKBKB,
ENSG00000256861, ZNF415P1, TTLL6, ANXA3, CETN2, CEP170, AC136475.7, CCND1, FBXO45, ENSG00000133961, KATNAL2, ENSG00000276100, DTX4, VPS37B, LTA4H, FUCA2, AC084809.1, DPF1, ENSG00000237074, CLMP, RPL18AP11, ENSG00000280171, AL713965.1, KATNBL1, ZNF595
